Set: positive regulation of myelination
Species: Homo sapiens
Database: Harmonizome dataset GO Biological Process Annotations 2015
Description: Any process that activates or increases the frequency, rate or extent of the formation of a myelin sheath around nerve axons. (Gene Ontology, GO_0031643)
Link: http://amigo.geneontology.org/amigo/term/GO:0031643
Set type: biological process

Genes (8):
DICER1, HGF, MYRF, NCMAP, PARD3, RNF10, TENM4, WASF3
